striated muscle cell differentiation (GO:0051146)
Danio rerio, FishEnrichr library GO Biological Process GeneRIF

Set type: genes linked to the term through PubMed papers that mention both

Genes (9):
nr2f1a, isl1a, kif5ba, tbx5a, dyrk2, nkx2-5, nkx2.7, qkia, tpm3
